amidophosphoribosyltransferase activity
Bos taurus, Gene Ontology annotations

Catalysis of the reaction: 5-phospho-beta-D-ribosylamine + L-glutamate + diphosphate = 5-phospho-alpha-D-ribose 1-diphosphate + L-glutamine + H2O.

Identifier: GO:0004044
Parent terms: is a pentosyltransferase activity
Aspect: molecular function
Evidence codes: IEA electronic annotation

Genes annotated directly (1):
- PPAT (phosphoribosyl pyrophosphate amidotransferase): enables, IEA
